# cell surface receptor signaling pathway

Organism: Rattus norvegicus
Source: Gene Ontology annotations
Aspect: biological process
Further genes annotated only to more specific terms: 1650
Evidence codes: IBA biological aspect of ancestor; IDA direct assay; IEA electronic annotation; IMP mutant phenotype; ISO sequence orthology; ISS sequence or structural similarity; NAS non-traceable author statement; TAS traceable author statement

The series of molecular signals initiated by an extracellular ligand binding to a receptor located on the cell surface. The pathway ends with regulation of a downstream cellular process, e.g. transcription.

Genes annotated directly (27):
- Adgra1 (adhesion G protein-coupled receptor A1): involved in, IEA; IBA
- Adgra3 (adhesion G protein-coupled receptor A3): involved in, IEA; IBA
- Agt (angiotensinogen): involved in, IDA PMID:12130563
- Anxa1 (annexin A1): involved in, IDA PMID:12459455
- Cd247 (Cd247 molecule): involved in, IDA PMID:8409430; IEA
- Cd3d (CD3 delta subunit of T-cell receptor complex): involved in, IEA; IBA
- Cd3e (CD3 epsilon subunit of T-cell receptor complex): acts upstream of or within, ISO | involved in, IEA; IBA
- Cd3g (CD3 gamma subunit of T-cell receptor complex): involved in, IEA; ISS; IBA; ISO
- Cd4 (Cd4 molecule): acts upstream of or within, ISO | involved in, ISO
- Ext1 (exostosin glycosyltransferase 1): acts upstream of or within positive effect, ISO
- Fcer1g (Fc epsilon receptor Ig): acts upstream of or within, ISO | involved in, IEA
- Gas6 (growth arrest specific 6): involved in, IBA; IEA; ISO
- Gpha2 (glycoprotein hormone subunit alpha 2): involved in, IBA; IEA; ISO
- Khdrbs1 (KH RNA binding domain containing, signal transduction associated 1): involved in, IDA PMID:10437794; IEA; ISO
- Lag3 (lymphocyte activating 3): acts upstream of or within, ISO | involved in, ISS; IBA; ISO
- Mchr1 (melanin-concentrating hormone receptor 1): involved in, IMP PMID:15117878
- Npr1 (natriuretic peptide receptor 1): involved in, IMP PMID:12082097
- P2rx7 (purinergic receptor P2X 7): involved in, IDA PMID:12857854; IBA
- Pdk1 (pyruvate dehydrogenase kinase 1): involved in, IMP PMID:15007074
- Pecam1 (platelet and endothelial cell adhesion molecule 1): involved in, IBA; ISO
- Pik3cd (phosphatidylinositol-4,5-bisphosphate 3-kinase, catalytic subunit delta): acts upstream of or within, ISO | involved in, IEA
- Prkcz (protein kinase C, zeta): involved in, IMP PMID:15007074
- Rtn4r (reticulon 4 receptor): involved in, IMP PMID:15673660
- Rtn4rl2 (reticulon 4 receptor-like 2): involved in, NAS PMID:12694398; IMP PMID:15673660
- Tnfrsf1a (TNF receptor superfamily member 1A): acts upstream of or within, ISO | involved in, ISS
- Tspan12 (tetraspanin 12): involved in, ISS; IEA; ISO
- Vldlr (very low density lipoprotein receptor): involved in, TAS PMID:11854295

Genes annotated directly: involved in, IBA (55):
Prl7d1, Prl2b1, ENSRNOG00000067941, Il1rapl2, Cd40lg, Ms4a8, ENSRNOG00000064192, Tnfsf11, Prl3b1, Fcrlb, Prl6a1, Prl3c1, Fcgr3a, Ms4a10, Traf4, Prl2a1, Trbv16, Prl5a1, Mapk1, Ms4a14, Il1rl2, ENSRNOG00000070606, Prl8a7, Tnfsf14, Fcrl2,
AC142181.1, Prl8a4, C10h17orf99, Prl7c1, Ms4a1, Fcrla, Ms4a12, Traf5, ENSRNOG00000069261, Fcrl6, Prl8a5, Prl7a3, Prl, Traf3, Tnfsf15, ENSRNOG00000063691, Mapk3, Lta, ENSRNOG00000065908, Ms4a18, Sigirr, Ms4a15, Prl3d1l1, Prl4a1, Prl3d4,
ENSRNOG00000067769, Il1rapl1, Prl8a9, Il1r2, Prl7b1

Genes annotated directly: involved in, IEA (85):
Flt3 Lilrb3 Adgrg5 Gcgr Cblb Adgrv1 Itgb8 LOC134485274 Vav3 Vipr1 Calcrl Adgrb1 Gipr Cd79a Vipr2 Adgra2 Smo Adgrg4 Adgrf4 Celsr2 Fzd4 Adgrb3 Adgrg3 Taar5 Fzd2
Cbl Ager Lilrb4 Sema3f Thy1 Adgrl4 Vav1 Fzd6 Adgrl2 Spg21 Adgrf2 Adgre1 Pth1r Tyrobp Crhr2 Fzd8 Fzd3 Calcr Adgrb2 Adgrg6 Glp1r Adgrl3 Fzd5 Adgrl1 Cd79b
Appl2 Glp2r Ghrhr Cblc Pirb Ticam1 Adgrf5 Adgrd1 Fzd9 Fzd7 Pth2r Sema4g Sema3c Adgrf3 Adgrg1 Sema4c Adgrg7 Adgrf1 Sctr Il27ra Celsr1 Crhr1 Adgre5 Adgrg2 Adgre4
Lrrk2 Gpr157 Celsr3 Fzd1 Kir3dl1 Map2k4 ENSRNOG00000069029 Fzd10 Mlkl Adcyap1r1

Genes annotated directly: acts upstream of or within, ISO (25):
Btla, Cd24, Cd8a, Clcf1, Cysltr1, Egfr, Erbb2, Fcgr2a, Fyn, Glmn, Il12b, Itgal, Jmjd6, L1cam, Lama1, Lck, LOC134481532, Myd88, Ncam1, Ostn, Plxna2, Sema6a, Syk, Tirap, Tnfrsf1b

Genes annotated directly: involved in, IEA; ISO (6):
- Trpa1 (transient receptor potential cation channel, subfamily A, member 1)
- Pkd1 (polycystin 1, transient receptor potential channel interacting)
- Tfrc (transferrin receptor)
- Cxcr3 (C-X-C motif chemokine receptor 3)
- Cdh5 (cadherin 5)
- Edn1 (endothelin 1)

Genes annotated directly: involved in, ISO (25):
Cxcr2 Mif Erbb4 Cxcr1 Agrn Nrg2 Cd36 Tor2a Mrgprx1 Cd274 Hfe Fpr2 Col4a3 Tf Dag1 Epgn Arrb1 LOC134486712 Mrgpre Edn3 F2 Cxcl13 Agtr2 Cd36l1 Tek

Genes annotated directly: acts upstream of or within, ISO | involved in, IBA (5):
Fcer1a Fcgr2b Ms4a2 Spn Fcgr1a

Genes annotated directly: involved in, ISS; ISO (4):
Ptk2b, Tshr, Nup62, Tgfa

Identifier: GO:0007166
Synonyms: cell surface receptor linked signal transduction; cell surface receptor linked signaling pathway; cell surface receptor linked signalling pathway
Parent terms: is a signal transduction
Child terms with annotated genes: immune response-regulating cell surface receptor signaling pathway (251); enzyme-linked receptor protein signaling pathway (627); glutamate receptor signaling pathway (54); Notch signaling pathway (114); smoothened signaling pathway (99); integrin-mediated signaling pathway (79); Toll signaling pathway (7); Wnt signaling pathway (168); cytokine-mediated signaling pathway (367); CD40 signaling pathway (10); lipopolysaccharide-mediated signaling pathway (47); positive regulation of integrin activation by cell surface receptor linked signal transduction (2); Roundabout signaling pathway (7); purinergic nucleotide receptor signaling pathway (26); Fas signaling pathway (3); netrin-activated signaling pathway (13); reelin-mediated signaling pathway (12); apolipoprotein A-I-mediated signaling pathway (6); collagen-activated signaling pathway (17); neurotrophin signaling pathway (28); adenylate cyclase-activating G protein-coupled bile acid receptor signaling pathway (3); neuropilin signaling pathway (4); urokinase plasminogen activator signaling pathway (2); cell surface receptor signaling pathway involved in heart development (2); semaphorin-plexin signaling pathway (47); extrinsic apoptotic signaling pathway (101); cell surface receptor signaling pathway via STAT (67); chemical synaptic transmission, postsynaptic (81); Norrin signaling pathway (5); CD27 signaling pathway (5)
